Compound: GW813244A
Species: Homo sapiens
Database: Probes & Drugs

Targets (4):
- DDR1 (discoidin domain receptor tyrosine kinase 1): inhibitor; biochemical pActivity 6.07
- RET (ret proto-oncogene): inhibitor; biochemical pActivity 6.79
- FLT4 (fms related receptor tyrosine kinase 4): inhibitor; biochemical pActivity 6.78
- MAP3K1 (mitogen-activated protein kinase kinase kinase 1): inhibitor; biochemical pActivity 5.74
